neuromedin K receptor activity
Mus musculus, Gene Ontology annotations

Combining with neuromedin K, the peptide Asp-Met-His-Asp-Phe-Phe-Val-Gly-Leu-Met to initiate a change in cell activity.

Identifier: GO:0016498
Synonyms: neurokinin B receptor activity
Parent terms: is a tachykinin receptor activity
Aspect: molecular function
Evidence codes: IEA electronic annotation; ISO sequence orthology

Genes annotated directly (1):
- Tacr3 (tachykinin receptor 3): enables, IEA; ISO
